positive regulation of transcytosis
Drosophila melanogaster, Gene Ontology annotations

Any process that activates or increases the frequency, rate or extent of transcytosis.

Identifier: GO:1904300
Synonyms: up regulation of transcytosis; up-regulation of transcytosis; upregulation of transcytosis
Parent terms: is a positive regulation of cellular process; is a positive regulation of transport; is a positive regulation of multicellular organismal process; is a regulation of transcytosis
Regulates: positively regulates transcytosis
Aspect: biological process
Evidence codes: IDA direct assay

Genes annotated directly (1):
- gzl (godzilla E3 ubiquitin protein ligase): involved in, IDA PMID:26974662
